Organism: Homo sapiens
Source: Enrichr library GeneSigDB
Set type: gene signatures transcribed from tables of published papers
Resource: https://pubmed.ncbi.nlm.nih.gov/22110038/

Genes (9):
- EDNRB (endothelin receptor type B)
- CLEC3B (C-type lectin domain family 3 member B)
- PWWP3B (PWWP domain containing 3B)
- SCRN2 (secernin 2)
- SULF1 (sulfatase 1)
- TGFB1I1 (transforming growth factor beta 1 induced transcript 1)
- PLPP7 (phospholipid phosphatase 7 (inactive))
- FMO5 (flavin containing dimethylaniline monoxygenase 5)
- ATP2B4 (ATPase plasma membrane Ca2+ transporting 4)

Gene set: 19945308-Table1a
Study: PMID:19945308
